microRNA set: Chronic lymphocytic leukemia
Species: Homo sapiens
Database: miEAA, MNDR precursor

microRNAs (504):
hsa-let-7a-2 hsa-let-7a-3 hsa-let-7b hsa-let-7d hsa-let-7e hsa-let-7f-1 hsa-let-7g hsa-let-7i hsa-mir-1-2 hsa-mir-100 hsa-mir-101-1 hsa-mir-101-2 hsa-mir-103a-1 hsa-mir-103a-2 hsa-mir-103b-1 hsa-mir-103b-2 hsa-mir-105-1 hsa-mir-105-2 hsa-mir-106a hsa-mir-106b hsa-mir-107 hsa-mir-10a hsa-mir-10b hsa-mir-1179 hsa-mir-1181
hsa-mir-1183 hsa-mir-1202 hsa-mir-1207 hsa-mir-1224 hsa-mir-1227 hsa-mir-1228 hsa-mir-1229 hsa-mir-1231 hsa-mir-1233-1 hsa-mir-1233-2 hsa-mir-1234 hsa-mir-124-1 hsa-mir-124-2 hsa-mir-124-3 hsa-mir-1245a hsa-mir-1245b hsa-mir-1249 hsa-mir-1256 hsa-mir-1258 hsa-mir-125b-1 hsa-mir-125b-2 hsa-mir-126 hsa-mir-1260a hsa-mir-1266 hsa-mir-127
hsa-mir-1271 hsa-mir-1273c hsa-mir-1275 hsa-mir-128-1 hsa-mir-128-2 hsa-mir-1285-1 hsa-mir-1285-2 hsa-mir-1286 hsa-mir-129-1 hsa-mir-129-2 hsa-mir-1293 hsa-mir-1296 hsa-mir-1297 hsa-mir-1299 hsa-mir-1301 hsa-mir-1302-1 hsa-mir-1302-2 hsa-mir-1302-3 hsa-mir-1302-4 hsa-mir-1302-5 hsa-mir-1302-6 hsa-mir-1302-7 hsa-mir-1302-8 hsa-mir-1303 hsa-mir-1305
hsa-mir-130a hsa-mir-130b hsa-mir-132 hsa-mir-1322 hsa-mir-1323 hsa-mir-133a-1 hsa-mir-133a-2 hsa-mir-134 hsa-mir-135a-1 hsa-mir-135a-2 hsa-mir-135b hsa-mir-136 hsa-mir-137 hsa-mir-138-1 hsa-mir-138-2 hsa-mir-139 hsa-mir-140 hsa-mir-141 hsa-mir-142 hsa-mir-143 hsa-mir-144 hsa-mir-145 hsa-mir-1469 hsa-mir-146a hsa-mir-146b
hsa-mir-1471 hsa-mir-147a hsa-mir-147b hsa-mir-148a hsa-mir-148b hsa-mir-149 hsa-mir-150 hsa-mir-151a hsa-mir-151b hsa-mir-152 hsa-mir-153-1 hsa-mir-153-2 hsa-mir-154 hsa-mir-155 hsa-mir-15a hsa-mir-15b hsa-mir-16-1 hsa-mir-16-2 hsa-mir-17 hsa-mir-181a-1 hsa-mir-181a-2 hsa-mir-181b-1 hsa-mir-181b-2 hsa-mir-181c hsa-mir-181d
hsa-mir-182 hsa-mir-1827 hsa-mir-183 hsa-mir-184 hsa-mir-185 hsa-mir-18a hsa-mir-18b hsa-mir-1909 hsa-mir-190b hsa-mir-191 hsa-mir-1915 hsa-mir-192 hsa-mir-193a hsa-mir-193b hsa-mir-194-1 hsa-mir-194-2 hsa-mir-195 hsa-mir-196a-1 hsa-mir-196b hsa-mir-197 hsa-mir-198 hsa-mir-199a-2 hsa-mir-199b hsa-mir-19a hsa-mir-19b-1
hsa-mir-19b-2 hsa-mir-200a hsa-mir-200c hsa-mir-202 hsa-mir-204 hsa-mir-205 hsa-mir-206 hsa-mir-208a hsa-mir-208b hsa-mir-20a hsa-mir-20b hsa-mir-21 hsa-mir-210 hsa-mir-211 hsa-mir-2110 hsa-mir-212 hsa-mir-214 hsa-mir-215 hsa-mir-216a hsa-mir-216b hsa-mir-217 hsa-mir-218-2 hsa-mir-22 hsa-mir-221 hsa-mir-222
hsa-mir-223 hsa-mir-224 hsa-mir-2355 hsa-mir-23a hsa-mir-23b hsa-mir-24-1 hsa-mir-24-2 hsa-mir-25 hsa-mir-26a-2 hsa-mir-26b hsa-mir-27a hsa-mir-27b hsa-mir-28 hsa-mir-2861 hsa-mir-296 hsa-mir-297 hsa-mir-298 hsa-mir-299 hsa-mir-29a hsa-mir-29b-1 hsa-mir-29b-2 hsa-mir-29c hsa-mir-300 hsa-mir-301a hsa-mir-301b
hsa-mir-302a hsa-mir-302c hsa-mir-302d hsa-mir-302e hsa-mir-302f hsa-mir-30a hsa-mir-30b hsa-mir-30c-1 hsa-mir-30c-2 hsa-mir-30d hsa-mir-30e hsa-mir-31 hsa-mir-3130-1 hsa-mir-3130-2 hsa-mir-3148 hsa-mir-3151 hsa-mir-3163 hsa-mir-3179-1 hsa-mir-3179-2 hsa-mir-3179-3 hsa-mir-3186 hsa-mir-3196 hsa-mir-32 hsa-mir-320a hsa-mir-320b-1
hsa-mir-320b-2 hsa-mir-320c-1 hsa-mir-320c-2 hsa-mir-320d-1 hsa-mir-320d-2 hsa-mir-320e hsa-mir-323a hsa-mir-323b hsa-mir-324 hsa-mir-325 hsa-mir-326 hsa-mir-328 hsa-mir-329-1 hsa-mir-329-2 hsa-mir-330 hsa-mir-331 hsa-mir-335 hsa-mir-337 hsa-mir-338 hsa-mir-339 hsa-mir-33a hsa-mir-33b hsa-mir-340 hsa-mir-342 hsa-mir-345
hsa-mir-346 hsa-mir-34a hsa-mir-34b hsa-mir-34c hsa-mir-361 hsa-mir-362 hsa-mir-363 hsa-mir-365a hsa-mir-365b hsa-mir-367 hsa-mir-369 hsa-mir-370 hsa-mir-371a hsa-mir-372 hsa-mir-374a hsa-mir-374b hsa-mir-376a-1 hsa-mir-376a-2 hsa-mir-376b hsa-mir-376c hsa-mir-377 hsa-mir-378a hsa-mir-378b hsa-mir-378c hsa-mir-378d-1
hsa-mir-378d-2 hsa-mir-378e hsa-mir-378f hsa-mir-378g hsa-mir-378h hsa-mir-378i hsa-mir-379 hsa-mir-381 hsa-mir-382 hsa-mir-383 hsa-mir-384 hsa-mir-3940 hsa-mir-409 hsa-mir-410 hsa-mir-411 hsa-mir-421 hsa-mir-422a hsa-mir-423 hsa-mir-424 hsa-mir-425 hsa-mir-4257 hsa-mir-4306 hsa-mir-431 hsa-mir-432 hsa-mir-433
hsa-mir-448 hsa-mir-449a hsa-mir-449b hsa-mir-449c hsa-mir-450a-1 hsa-mir-450a-2 hsa-mir-450b hsa-mir-451a hsa-mir-451b hsa-mir-452 hsa-mir-454 hsa-mir-455 hsa-mir-483 hsa-mir-485 hsa-mir-487a hsa-mir-487b hsa-mir-488 hsa-mir-489 hsa-mir-490 hsa-mir-491 hsa-mir-492 hsa-mir-493 hsa-mir-494 hsa-mir-495 hsa-mir-497
hsa-mir-498 hsa-mir-499a hsa-mir-499b hsa-mir-500a hsa-mir-500b hsa-mir-501 hsa-mir-502 hsa-mir-503 hsa-mir-504 hsa-mir-505 hsa-mir-506 hsa-mir-507 hsa-mir-508 hsa-mir-509-1 hsa-mir-509-2 hsa-mir-509-3 hsa-mir-510 hsa-mir-512-1 hsa-mir-512-2 hsa-mir-513a-1 hsa-mir-513a-2 hsa-mir-513b hsa-mir-513c hsa-mir-514a-1 hsa-mir-514a-2
hsa-mir-514a-3 hsa-mir-515-1 hsa-mir-515-2 hsa-mir-516a-1 hsa-mir-516a-2 hsa-mir-516b-1 hsa-mir-516b-2 hsa-mir-517a hsa-mir-517c hsa-mir-518a-1 hsa-mir-518a-2 hsa-mir-518b hsa-mir-518c hsa-mir-518e hsa-mir-518f hsa-mir-519a-1 hsa-mir-519a-2 hsa-mir-519b hsa-mir-519c hsa-mir-519d hsa-mir-519e hsa-mir-520a hsa-mir-520b hsa-mir-520c hsa-mir-520d
hsa-mir-520e hsa-mir-520f hsa-mir-520g hsa-mir-520h hsa-mir-521-1 hsa-mir-521-2 hsa-mir-522 hsa-mir-523 hsa-mir-524 hsa-mir-525 hsa-mir-526a-1 hsa-mir-526a-2 hsa-mir-526b hsa-mir-527 hsa-mir-532 hsa-mir-539 hsa-mir-542 hsa-mir-544a hsa-mir-544b hsa-mir-548a-1 hsa-mir-548a-2 hsa-mir-548a-3 hsa-mir-548b hsa-mir-548c hsa-mir-548d-1
hsa-mir-548d-2 hsa-mir-550a-1 hsa-mir-550a-2 hsa-mir-550a-3 hsa-mir-550b-1 hsa-mir-550b-2 hsa-mir-551a hsa-mir-552 hsa-mir-557 hsa-mir-561 hsa-mir-564 hsa-mir-567 hsa-mir-569 hsa-mir-570 hsa-mir-571 hsa-mir-572 hsa-mir-574 hsa-mir-575 hsa-mir-577 hsa-mir-583 hsa-mir-584 hsa-mir-590 hsa-mir-591 hsa-mir-592 hsa-mir-593
hsa-mir-595 hsa-mir-596 hsa-mir-598 hsa-mir-599 hsa-mir-601 hsa-mir-602 hsa-mir-603 hsa-mir-605 hsa-mir-608 hsa-mir-610 hsa-mir-612 hsa-mir-614 hsa-mir-615 hsa-mir-616 hsa-mir-617 hsa-mir-621 hsa-mir-622 hsa-mir-624 hsa-mir-625 hsa-mir-628 hsa-mir-629 hsa-mir-630 hsa-mir-632 hsa-mir-633 hsa-mir-636
hsa-mir-637 hsa-mir-638 hsa-mir-640 hsa-mir-642a hsa-mir-642b hsa-mir-646 hsa-mir-647 hsa-mir-648 hsa-mir-650 hsa-mir-652 hsa-mir-655 hsa-mir-657 hsa-mir-658 hsa-mir-659 hsa-mir-661 hsa-mir-663a hsa-mir-663b hsa-mir-668 hsa-mir-671 hsa-mir-675 hsa-mir-7-1 hsa-mir-7-2 hsa-mir-7-3 hsa-mir-708 hsa-mir-711
hsa-mir-718 hsa-mir-744 hsa-mir-758 hsa-mir-760 hsa-mir-765 hsa-mir-766 hsa-mir-767 hsa-mir-873 hsa-mir-874 hsa-mir-885 hsa-mir-9-1 hsa-mir-9-2 hsa-mir-9-3 hsa-mir-922 hsa-mir-92a-1 hsa-mir-92a-2 hsa-mir-92b hsa-mir-93 hsa-mir-933 hsa-mir-938 hsa-mir-941-1 hsa-mir-941-3 hsa-mir-941-4 hsa-mir-942 hsa-mir-944
hsa-mir-95 hsa-mir-96 hsa-mir-98 hsa-mir-99a
